Gene set: Bipolar Disorder_Cerebral cortex_GSE12649
Species: Homo sapiens
Database: Harmonizome dataset GEO Signatures of Differentially Expressed Genes for Diseases
Study: GSE12649
Link: http://www.ncbi.nlm.nih.gov/geo/query/acc.cgi?acc=GSE12649
Set type: disease perturbation
Association: gene-disease associations by differential expression of gene following disease perturbation
Measurement: gene expression by microarray

Increased expression (300):
SDF4 CBX1 ZNF266 PSMG2 TLE3 PUM1 RPL15 ATP5PO PITPNB KLC1 GFOD1 RPL9 RAB22A RPS24 FDFT1 ADCY2 UBR5 LPIN2 FAM13A PARN SESN1 DCX GRIA2 ZBTB43 LSM14A
PPFIA1 BLCAP PPFIA3 LOC157562 CLK2 RLF SSH1 GALNT1 GOLGB1 ATF6B VCP GAPT PALB2 CSNK2A2 TNRC6B ZNF26 ATP9A SGPL1 GTF2E1 OXSR1 BCR CHST1 EEF1G SEC16A GTF2IRD1
N4BP1 RRAGD SART3 TFCP2 RPL4 SLC25A38 EIF3E GART RCL1 TEX10 HOXB5 WDR3 AKAP8 NUDT3 TAF2 GOLGA5 SRP14 USP24 MZF1 ATP2B4 STAU1 DDX24 PABPC4 RPL3 SAP130
TGS1 ATG4B STX12 CRIM1 ACSS3 MED20 TMEM187 CES3 PRR5 PPIG MBD4 DIABLO TRIM68 POLR2J4 SH3GL3 FRAT1 GNE ADH5 EIF3A PPM1F MKNK1 PIAS1 CROT TERF2IP TMEM242
SGSM2 GCAT FAF1 TAF1B SMAD7 MED22 SMARCD1 MRPS18B SMARCD3 RPL36AL ZNF75D CNDP2 MTMR9 SCP2 SIN3B RER1 RNF115 LINC00667 SLC2A4RG ZNF239 SLC1A4 SH3BP5 ARID1A METTL18 SARDH
NUP37 CBY2 RANGRF PHF3 SLC23A2 CRLF3 POLQ PTPRM TBC1D4 CSDE1 CCNE1 TAFAZZIN ZSCAN18 CLTA DHRS1 MRTFB WIPF2 C10orf95 IMPACT NFATC2IP SH2B3 ADAR UNC45A EIF3H SORD
NISCH DHRS12 ABLIM1 PAICS BCL7A ARL1 JARID2 PWP1 MAP2K6 DPF2 PCGF3 NFS1 DDX11 RPL28 TRIM45 PDXDC1 GORASP1 DNAJB12 CELF2 GOSR1 CSHL1 ELK1 MARCHF2 B4GALT1 RSBN1
LSM6 NFE2L1 GHR DUS1L ZNF580 IPO9 NECTIN1 URB1 TRANK1 WDR43 GRB10 AFG3L2 TRAK1 DUSP12 RPS18 TOR3A HNRNPC ZNF3 TMEM132A BZW2 ATP7A MCM3AP-AS1 MCM6 SMG8 ZNF611
A4GNT PTPRK MTMR3 CHST15 ZNHIT6 FAM117A PLSCR3 SDCBP TMEM120B QTMAN SRPK1 PEA15 HMGB3 N4BP3 SLC17A5 GNAS RABL3 ANGPT1 CREB3 NCBP2 GON4L CIZ1 LOC100420758 CYP46A1 RBM15B
XPC SERTAD2 SENP5 FRAT2 PMF1 TRIM44 PCYT2 KPNB1 DBN1 CAMK2N1 GCDH DPH5 RPL31 KDM5B TRIP13 SCMH1 UBN1 GK ZDHHC24 HEPH CAP1 B3GNT1 SIAH1 SHC3 SLC39A11
ZCCHC2 RNF7 NAV1 CSTPP1 KCNQ2 AAK1 SLC24A1 ITPR2 OCEL1 ATXN2 PRPF8 PCBP2 ASF1A RPS10 SRP54 TUBA3C ZNF224 HDAC3 TTBK2 GNPAT EIF4H TUBB NSMCE4A UVRAG BAIAP2
IRS2 ST8SIA2 IKZF5 LASP1 ATP13A3 PSMD14 NUDC RRM1 NCKIPSD CUX1 RUSF1 LARP4B HGS NRXN2 SHFL KPNA3 NOL3 CLINT1 GRB2 SRPK2 CBS PTPN18 MPHOSPH6 DDN RPRM

Decreased expression (300):
C19orf53, PMPCA, MRPL16, DDX27, TMEM147, NR3C1, UBE2A, CDC25B, PPP6C, MFSD1, TFB1M, OAZ2, BID, WASHC2A, IGFBP6, CKB, KAT2A, LSM1, NDUFB1, PIH1D1, TMEM9B, AMZ2, NF1, HSBP1, BCKDK,
PRDM4, TPI1, TMEM97, PRDX4, HERPUD1, CHFR, MAP4K1, POP5, RDH11, VRK3, CPSF6, GYG1, PPP2R2B, UQCR11, GABRA4, STX6, ALG6, FEZ1, NHP2, DMAC2L, IFT57, CUEDC2, SCLY, HAX1, WDR70,
PPP3CC, RPL36A, CERT1, SNRPF, ZMPSTE24, ZNF207, TIMM8B, ARRB2, CSNK1D, UTP18, WDFY3, PRKCQ, PHB2, DDX52, CUTC, RNPEP, CC2D2B, ALDOB, NXPH4, PSMB4, TRIP4, SPAG1, CCS, TUBGCP2, ZNF606,
GAPDH, LRRN3, EIF3I, JTB, UXT, NDST1, ZNF593, PLXDC1, SSRP1, CLEC16A, MRPS7, MN1, NBL1, PPP6R2, UBAC1, ACTR1B, DMTF1, METTL9, C4orf46, GCN1, CNOT1, ACVR1, LEFTY1, NDUFA2, DNAJB6,
COX7BP1, ASAP2, LBH, SRRM1, APMAP, CHKB, NUTF2, PDE8B, SOBP, ATP5MF, EHMT2, SNF8, HRAS, SSNA1, NDUFA3, TXNL1, REPIN1, DCTD, TACO1, SF3B5, RPL22, FCGR2C, ASAH1, DHX15, SDHC,
IQCK, IDI1, CZIB, INTS5, CKS1B, WDR41, SREBF2, TMEM11, VPS37C, TBC1D5, EXT2, CKLF, TMEM62, FNTA, RAB5C, RBBP8, CXCL12, NDUFS7, PSME3, NDUFS3, RARB, RTRAF, HIF1AN, CDK19, AHCY,
NARS1, MRPL58, PTS, PHACTR2, TACC1, IPPK, MOSPD3, PFDN1, HSD17B7, TIMELESS, FOXJ3, COX5B, MLLT10, CA4, PDE1A, IVNS1ABP, CYREN, AATF, EIF2B2, ETF1, SIPA1L3, PPP1R11, WASHC5, CMTM6, NDUFB2,
TATDN2, GPATCH3, BTRC, COX7A2, SFTPC, MBNL1, UPF3A, LAT2, NDUFB4, RAMP3, TRMT112, DCTN2, AMPD3, DST, UFC1, SEPHS2, USP21, PGLS, NAE1, CBFA2T2, APEX1, C2orf42, TRAPPC3, BIRC2, PARK7,
GTF3C3, ATP5PB, ESS2, MRPL18, ASXL1, LSM2, MEPCE, DRAP1, WASHC3, KLHL32, TBC1D22A, CRYBB3, VBP1, AKR1C2, EVL, ANAPC5, ETV5, GLA, PLS3, SCAPER, DHX16, RPS6, SLC25A5, FAM53C, AP1S2,
BLMH, MEA1, GATD3, PRMT2, SMR3A, NUCKS1, PANK3, BACH1, EIF3K, NEDD9, FTSJ1, HLA-DRB5, B3GNT2, ACD, PABPN1, PSKH1, HBQ1, FGF5, BATF3, SSR1, GPX4, UBE2Z, R3HCC1, PATZ1, COBL,
INTS8, GRAMD1B, PRKRIP1, ALG9, ARPC2, ADO, FMNL1, CPA4, NUP210, WDR48, SHOX2, MX2, GPR137, NNT, IFT88, LARP6, CYB5A, PHLDA3, MAX, OSBPL2, CCN5, PIN4, FRZB, ADCY1, ARHGEF2,
POLR2F, ERAL1, MYCBP2, QTGAL, SAMHD1, SUMO2, RIOX1, HABP2, GPATCH8, APEH, AKT1, FLII, MLH3, SLC25A16, SERHL2, LSM7, CCPG1, ALG13, C1GALT1, AAAS, MGMT, GLB1, SAMD14, PARP1, APBA2
